Disease: hypotrichosis 15
Species: Rattus norvegicus
Database: Rat Genome Database disease ontology annotations
Description: A hypotrichosis that is characterized by sparse or absent hair on the scalp and/or body, and eyebrows and eyelashes may be sparse or absent as well that has material basis in homozygous mutation in the C3ORF52 gene on chromosome 3q13.
Identifier: DOID:0060968
Synonyms: HYPT15
Parent terms: is a autosomal recessive disease; is a hypotrichosis
Evidence codes: ISO sequence orthology

Genes annotated directly (1):
- C11h3orf52 (similar to human chromosome 3 open reading frame 52): ISO from OMIM; ISO from ClinVar PMID:25741868
